# congenital myopathy 6

Organism: Homo sapiens
Source: Alliance of Genome Resources disease annotations
Evidence codes: IAGP association of genotype and phenotype; IEA electronic annotation

A congenital myopathy that is characterized by childhood onset of congenital joint contractures, external ophthalmoplegia, and proximal muscle weakness, and that has material basis in heterozygous, compound heterozygous, or homozygous mutation in the gene encoding myosin heavy chain IIa ( (MYHC2A or MYH2) on chromosome 17p13.

Associated genes (10):
- MYH1 (myosin heavy chain 1): implicated via orthology, IEA based on Mhc (Dme)
- MYH13 (myosin heavy chain 13): implicated via orthology, IEA based on Mhc (Dme)
- MYH15 (myosin heavy chain 15): implicated via orthology, IEA based on Mhc (Dme)
- MYH2 (myosin heavy chain 2): implicated, IAGP | implicated via orthology, IEA based on Mhc (Dme)
- MYH3 (myosin heavy chain 3): implicated via orthology, IEA based on Mhc (Dme)
- MYH4 (myosin heavy chain 4): implicated via orthology, IEA based on Mhc (Dme)
- MYH6 (myosin heavy chain 6): implicated via orthology, IEA based on Mhc (Dme)
- MYH7 (myosin heavy chain 7): implicated via orthology, IEA based on Mhc (Dme)
- MYH7B (myosin heavy chain 7B): implicated via orthology, IEA based on Mhc (Dme)
- MYH8 (myosin heavy chain 8): implicated via orthology, IEA based on Mhc (Dme)

Identifier: DOID:0080719
Synonyms: CMYO6; CMYP6; congenital myopathy 6 with ophthalmoplegia; hereditary inclusion body myopathy-joint contractures-ophthalmoplegia syndrome; IBM3; inclusion body myopathy 3
Parent terms: is a autosomal dominant disease; is a autosomal recessive disease; is a congenital myopathy; is a inclusion body myositis; is a ophthalmoplegia; is a Contracture
